# Fructosuria

Organism: Homo sapiens
Source: SMPDB, Enrichment Map gene sets

Genes (18):
- HK1 (hexokinase 1)
- FCSK (fucose kinase)
- AKR1B1 (aldo-keto reductase family 1 member B)
- PFKFB1 (6-phosphofructo-2-kinase/fructose-2,6-biphosphatase 1)
- TPI1 (triosephosphate isomerase 1)
- ALDOA (aldolase, fructose-bisphosphate A)
- MPI (mannose phosphate isomerase)
- GMDS (GDP-mannose 4,6-dehydratase)
- PHPT1 (phosphohistidine phosphatase 1)
- PFKL (phosphofructokinase, liver type)
- GFUS (GDP-L-fucose synthase)
- ALDOB (aldolase, fructose-bisphosphate B)
- PMM1 (phosphomannomutase 1)
- SORD (sorbitol dehydrogenase)
- KHK (ketohexokinase)
- FPGT (fucose-1-phosphate guanylyltransferase)
- FBP1 (fructose-bisphosphatase 1)
- GMPPB (GDP-mannose pyrophosphorylase B)

Identifier: SMP0000561
